Transcription factor: Phox2b (paired-like homeobox 2b)
Species: Mus musculus
Database: DoRothEA, low-confidence levels D and E
Confidence scale: A (highest, curated) to E (lowest, predicted from motifs or co-expression)

Confidence E, negative mode of regulation (1):
- Msx1 (msh homeobox 1)

Confidence E, positive mode of regulation (314):
Aanat, Abhd3, Abt1, Adam20, Adam25, Adam39, Afg1l, Agbl5, Agr3, Akr7a5, Alb, Alk, Amelx, Arhgap12, Arhgap32, Art3, Arxes1, Arxes2, Atf3, Atf7ip, Atp11b, Atp5f1a, Axdnd1, Bclaf3, Bltp1,
Btbd3, Btbd8, Btla, C1qtnf9, Ca1, Cables1, Calb1, Ccdc198, Ccl17, Ccnl1, Cdca7l, Cdh19, Cdh23, Cdh6, Cdk15, Cdk19, Cdk7, Cds1, Cenpe, Cep192, Cep85l, Chn1, Chst11, Clip4, Clpb,
Clvs2, Cnih1, Cntrl, Col14a1, Cplane1, Crhbp, Csgalnact1, Csnk1a1, Ctnnd1, Cux2, Cyp20a1, D130043K22Rik, Dab1, Dazap2, Dbh, Dct, Dctn2, Ddx6, Dennd5b, Dhrs2, Dhx32, Dicer1, Dmd, Dnaaf9, Dnah6,
Dnhd1, Dock9, Drc3, Drgx, Dse, Dtna, Dzip1, Efcab7, Elf2, Enah, Eomes, Epb41, Etf1, Evi2, Evi2a, Evi2b, Fbxo9, Fgl1, Fn1, Frg2f1, Frmd6, Gjc1, Gmnc, Gpc5, Gpr68,
Gulp1, Hdac7, Hfe, Hif1an, Hmga1, Hmga1b, Hmgcr, Hoxc4, Hoxc5, Hoxc6, Ighmbp2, Il22, Il22b, Immt, Ints3, Intu, Iqschfp, Itga4, Jam3, Jhy, Kank1, Kctd3, Kif2a, Kmt2e, Lcp1,
Lipc, Lipi, Lnpep, Loxhd1, Lpcat2, Macroh2a1, Malsu1, Map3k7, Map4k4, Mat2a, Mesp2, Mettl24, Mitf, Mmrn1, Moap1, Mrln, Mrs2, Mtf2, Mtrex, Myb, Myh11, Myo9a, Myog, Myzap, Nbeal1,
Ncoa2, Ncoa6, Nedd4l, Net1, Nipsnap3b, Nme9, Npc1, Nr2c1, Nrxn1, Nsd1, Olfml1, Or10ag2, Or10ag54, Or10ag55, Or10ag56, Or10ag57, Or13a1, Or13ae2, Or4c10, Or4c3, Or4k1, Or6c3, Or8g17, Or8g18, Or8g19,
Or8g20, Or8g21, Or8g22, Or8g23, Or8g26, Or8g27, Or8g28, Or8g30, Or8g32, Or8g34, Or8j3, Or8j3b, Or8j3c, Or8u8, Osbpl5, Ostc, Otx2, Pacrg, Pamr1, Pbrm1, Pclo, Pcmtd1, Pde7a, Phf12, Phox2a,
Pithd1, Pja1, Pjvk, Plpp6, Pmfbp1, Ppp4r3a, Prkacb, Prkg1, Prox2, Psmg4, Ptcd3, Qser1, Rabgef1, Rad51ap2, Rap1b, Rapgef2, Rbl2, Reck, Rftn1, Rims1, Ripor3, Rit2, Rnf19a, Rnls, Rps19bp1,
Rps6ka6, Rs1, Samd9l, Sars1, Sbds, Schip1, Scmh1, Scn3a, Sco1, Sec14l1, Sec24d, Sec31a, Senp7, Septin6, Serpinb9, Serpinb9b, Serpinb9c, Serpinb9d, Serpinb9e, Serpinb9f, Serpinb9g, Serpinb9h, Setd2, Sgcd, Sgcg,
Sh3yl1, Shox2, Slamf6, Slamf7, Slc12a5, Slc17a2, Slc46a3, Slc71a2, Smg6, Smim8, Sox15, Sox17, Spef2, Sptbn1, Sqor, Ston2, Sugct, Taf7l, Taf7l2, Tafa2, Tank, Tbc1d5, Tbr1, Tcf12, Tcf4,
Tenm4, Terb2, Tg, Tgfbr3, Tlr2, Tlx2, Tm4sf4, Tmc3, Tmprss11e, Tmprss15, Tnks, Tnrc6c, Tpd52, Tph2, Trappc11, Trim36, Trmt11, Trmt9b, Tuba1c, Txnrd1, Tyw1, Ubr3, Ugt2a1, Unc5cl, Usp3,
Uvrag, Vangl2, Vcl, Vopp1, Vwa8, Wtap, Ykt6, Zfand5, Zfp219, Zfp532, Zhx3, Zmym5, Zng1, Zscan10
